Gene set: Mitral valve insufficiency
Species: Homo sapiens
Database: Enrichr library Jensen DISEASES
Set type: genes associated with a disease
Resource: http://diseases.jensenlab.org/

Genes (15):
ATP5F1A, CEP57, CRELD1, CYREN, DCHS1, ECM2, IPO13, LAX1, LYPD4, MAS1L, PDZK1IP1, PTMA, RNF144B, SSX2IP, TNMD
